GO term: astrocyte development
Species: Canis lupus familiaris
Database: Gene Ontology annotations
Description: The process aimed at the progression of an astrocyte over time, from initial commitment of the cell to a specific fate, to the fully functional differentiated cell. An astrocyte is the most abundant type of glial cell. Astrocytes provide support for neurons and regulate the environment in which they function.
Identifier: GO:0014002
Synonyms: astrocyte cell development
Parent terms: is a glial cell development; part of astrocyte differentiation
Child terms with annotated genes: astrocyte activation (5)
Aspect: biological process
Evidence codes: IEA electronic annotation

Genes annotated directly (2):
- EIF2B5 (eukaryotic translation initiation factor 2B subunit epsilon): involved in, IEA
- S100A9 (S100 calcium binding protein A9): involved in, IEA

Further genes annotated to more specific terms (5):
ZFP91 PSEN1 C5AR1 IFNG C1QA
